Organism: Homo sapiens
Source: Probes & Drugs

Targets (5):
- ALDH1A1 (aldehyde dehydrogenase 1 family member A1): biochemical pActivity 4.42
- FTL (ferritin light chain): biochemical pActivity 4.55
- RORC (RAR related orphan receptor C): biochemical pActivity 5.8
- FBXO3 (F-box protein 3): biochemical pActivity 4.75
- MAPT (microtubule associated protein tau): biochemical pActivity 4.45

Compound: IONOMYCIN
